# PD182986

Organism: Homo sapiens
Source: Probes & Drugs

Targets (16):
- GABRA3 (gamma-aminobutyric acid type A receptor subunit alpha3): biochemical pActivity 6.56
- GABRG2 (gamma-aminobutyric acid type A receptor subunit gamma2): biochemical pActivity 6.56
- GABRA5 (gamma-aminobutyric acid type A receptor subunit alpha5): biochemical pActivity 6.56
- GABRA2 (gamma-aminobutyric acid type A receptor subunit alpha2): biochemical pActivity 6.56
- GABRB1 (gamma-aminobutyric acid type A receptor subunit beta1): biochemical pActivity 6.56
- GABRA6 (gamma-aminobutyric acid type A receptor subunit alpha6): biochemical pActivity 6.56
- GABRP (gamma-aminobutyric acid type A receptor subunit pi): biochemical pActivity 6.56
- GABRB3 (gamma-aminobutyric acid type A receptor subunit beta3): biochemical pActivity 6.56
- GABRQ (gamma-aminobutyric acid type A receptor subunit theta): biochemical pActivity 6.56
- GABRA4 (gamma-aminobutyric acid type A receptor subunit alpha4): biochemical pActivity 6.56
- GABRE (gamma-aminobutyric acid type A receptor subunit epsilon): biochemical pActivity 6.56
- GABRD (gamma-aminobutyric acid type A receptor subunit delta): biochemical pActivity 6.56
- GABRA1 (gamma-aminobutyric acid type A receptor subunit alpha1): biochemical pActivity 6.56
- GABRB2 (gamma-aminobutyric acid type A receptor subunit beta2): biochemical pActivity 6.56
- GABRG3 (gamma-aminobutyric acid type A receptor subunit gamma3): biochemical pActivity 6.56
- GABRG1 (gamma-aminobutyric acid type A receptor subunit gamma1): biochemical pActivity 6.56
